# B cell, Thymus

Organism: Homo sapiens
Source: CellMarker 2.0
Tissue: Thymus
Condition: normal

Marker genes (1):
- MS4A1 (membrane spanning 4-domains A1): reported as CD20; experiment (PMID 35422106)

Cell Ontology: CL:0000236
Papers: Membrane marker selection for segmenting single cell spatial proteomics data. Nature communications 2022 (PMID 35422106)
